GO term: single-stranded RNA binding
Species: Canis lupus familiaris
Database: Gene Ontology annotations
Description: Binding to single-stranded RNA.
Identifier: GO:0003727
Synonyms: ssRNA binding
Parent terms: is a RNA binding
Child terms with annotated genes: steroid receptor RNA activator RNA binding (2); poly-pyrimidine tract binding (13); poly-purine tract binding (18)
Aspect: molecular function
Evidence codes: IBA biological aspect of ancestor; IEA electronic annotation

Genes annotated directly (2):
- CNBP (CCHC-type zinc finger nucleic acid binding protein): enables, IBA
- ZCCHC13 (zinc finger CCHC-type containing 13): enables, IBA

Genes annotated directly: enables, IEA (15):
JMJD6, LONP1, CBX8, POLR2G, SNRPC, HNRNPF, AQR, CBX4, IFIH1, ZFR, DHX9, MSI2, TLR8, MSI1, TSNAX

Genes annotated directly: enables, IBA; IEA (12):
- DHX58 (DExH-box helicase 58)
- AGO1 (argonaute RISC component 1)
- DDX60 (DExD/H-box helicase 60)
- ZFR2 (zinc finger RNA binding protein 2)
- STRBP (spermatid perinuclear RNA binding protein)
- ENDOV (endonuclease V)
- LACTB2 (lactamase beta 2)
- RBM7 (RNA binding motif protein 7)
- EXOSC10 (exosome component 10)
- RBM11 (RNA binding motif protein 11)
- ILF3 (interleukin enhancer binding factor 3)
- AGO2 (argonaute RISC catalytic component 2)

Further genes annotated to more specific terms (24):
KHDRBS2, SRA1, PAN3, DDX1, HNRNPDL, LOC119878910, PABPC5, ELAVL4, SSB, EIF4A3, PATL1, ZC3H14, PABPC4L, DIS3L2, PUS1, PNPT1, KHDRBS1, DAZAP1, ATXN1, PABPC4, PABPC1L, U2AF2, CIRBP, RBMS2
